Gene-disease associations from all sources, text mining included, DisGeNET
Organism: Homo sapiens

MITOCHONDRIAL DNA DEPLETION SYNDROME 8B (MNGIE TYPE): RRM2B
MITOCHONDRIAL DNA DEPLETION SYNDROME 9 (ENCEPHALOMYOPATHIC TYPE WITH METHYLMALONIC ACIDURIA): SUCLG1
MITOCHONDRIAL MYOPATHY AND SIDEROBLASTIC ANEMIA: PUS1, YARS2, ATP6
MITOCHONDRIAL MYOPATHY, INFANTILE, TRANSIENT: TRNE, TRMU, COX3, CYTB
MITOCHONDRIAL MYOPATHY, ISOLATED: TRND
MITOCHONDRIAL MYOPATHY, LETHAL, INFANTILE: TRNT
MITOCHONDRIAL NEUROGASTROINTESTINAL ENCEPHALOPATHY SYNDROME: TYMP, RRM2B, POLG, SCO2
MITOCHONDRIAL PYRUVATE CARRIER DEFICIENCY: MPC1
MITOCHONDRIAL SHORT-CHAIN ENOYL-CoA HYDRATASE 1 DEFICIENCY: ECHS1
MITRAL VALVE PROLAPSE, MYXOMATOUS 2: DCHS1
MLASA syndrome: YARS2, PUS1, ATP6, IGAN1
MONOCARBOXYLATE TRANSPORTER 1 DEFICIENCY: SLC16A1
MONOCARBOXYLATE TRANSPORTER 1 DEFICIENCY, AUTOSOMAL DOMINANT: SLC16A1
MONOCARBOXYLATE TRANSPORTER 1 DEFICIENCY, AUTOSOMAL RECESSIVE: SLC16A1
MONONEUROPATHY OF THE MEDIAN NERVE, MILD: SH3TC2
MORBID OBESITY AND SPERMATOGENIC FAILURE: CEP19, PIGX
MORM syndrome: INPP5E, BBS5
MOSAIC VARIEGATED ANEUPLOIDY SYNDROME 2: CEP57
MOSAIC VARIEGATED ANEUPLOIDY SYNDROME 3: TRIP13
MOYAMOYA 6 WITH ACHALASIA: GUCY1A1
MOYAMOYA DISEASE 2: RNF213, RNF213-AS1
MOYAMOYA DISEASE 3: MYMY3
MOYAMOYA DISEASE 4 WITH SHORT STATURE, HYPERGONADOTROPIC HYPOGONADISM, AND FACIAL DYSMORPHISM: BRCC3
MOYAMOYA DISEASE 5: ACTA2, STAMBPL1, ACTA2-AS1
MOYAMOYA DISEASE 6 WITH OR WITHOUT ACHALASIA: GUCY1A1
MPS III D: GNS, NAGLU, SGSH, HGSNAT
MPTP Poisoning: INS
MPTP-Induced Degeneration of the Striatum: INS
MT-ATP6-related mitochondrial spastic paraplegia: ATP6
MUCOCUTANEOUS ULCERATION, CHRONIC: TNF
MUCOLIPIDOSIS II ALPHA/BETA (disorder): GNPTAB, GNPTG, NAGPA
MUCOPOLYSACCHARIDOSIS, TYPE VI, SEVERE: ARSB
MUCOPOLYSACCHARIDOSIS-PLUS SYNDROME: VPS33A
MULTICYSTIC RENAL DYSPLASIA, BILATERAL: TBX18, HNF1B
MULTIPLE CONGENITAL ANOMALIES-HYPOTONIA-SEIZURES SYNDROME 1: PIGN
MULTIPLE CONGENITAL ANOMALIES-HYPOTONIA-SEIZURES SYNDROME 2: PIGA
MULTIPLE CONGENITAL ANOMALIES-HYPOTONIA-SEIZURES SYNDROME 3: PIGT
MULTIPLE ENDOCRINE NEOPLASIA, TYPE IIA, WITH HIRSCHSPRUNG DISEASE: RET
MULTIPLE ENDOCRINE NEOPLASIA, TYPE IIA, WITHOUT PHEOCHROMOCYTOMA: RET
MULTIPLE FIBROADENOMAS OF THE BREAST: PRLR
